Organism: Danio rerio
Source: Gene Ontology annotations
Aspect: cellular component
Evidence codes: IBA biological aspect of ancestor; IEA electronic annotation; IMP mutant phenotype

Genes annotated directly (5):
- pomgnt1 (protein O-linked mannose N-acetylglucosaminyltransferase 1 (beta 1,2-)): is active in, IMP PMID:32385361
- baiap3 (BAI1 associated protein 3): is active in, IBA
- syt7a (synaptotagmin VIIa): located in, IEA
- syt7b (synaptotagmin VIIb): located in, IEA
- stx7l (syntaxin 7-like): located in, IEA

Further genes annotated to more specific terms (139):
anxa4, ap2m1a, ap2m1b, atp6ap2, atp6v0a1b, atp6v0ca, atp6v1g1, bin1a, bin1b, borcs5, calr, calr3b, ccdc136b, cdk16, cep131, chga, chgb, clcn3, cops4, cops5, cyb561, dclk2a, dnajc5ab, dnm1l, dtnbp1a,
enkur, gal, gall, hexb, hyal3, ift20, iqub, itpr2, izumo1, lamp5, lrguk, mctp1a, mctp2a, moxd1, moxd1l, myh9a, myh9b, ngfa, ngfb, npy, ntf3, ntf4, otofa, otofb, oxt,
penka, phaf1, picalmb, ptprda, ptprn2, ptprna, ptprnb, rab11fip5a, rab11fip5b, rab13, rab3b, rab3c, rab3da, rab3db, rab4a, rab4b, rogdi, rph3ab, scamp5a, scamp5b, scg2a, scg2b, scg3, scg5, scube2,
septin5b, si:ch1073-513e17.1, si:ch211-266g18.6, si:ch73-234b20.5, slc17a5, slc17a6a, slc17a6b, slc17a7b, slc17a8, slc17a9a, slc18a2, slc18b1, slc30a2, slc30a5, slc6a17, slmapb, snapin, spaca6, spx, stau1, stx1a, stxbp1a, sv2a, sv2bb, sv2ca,
svopa, sycn.1, syn1, syn2a, syn2b, syn3, syngr1b, syngr2b, synpra, synprb, sypa, sypb, sypl1, sypl2a, sypl2b, syt10, syt11a, syt11b, syt13, syt17, syt1a, syt2a, syt2b, syt3, syt5a,
syt5b, syt6a, syt8, syt9a, sytl1, sytl2a, sytl2b, sytl3, sytl5, tmem163a, tmem163b, trh, unc13d, zgc:63587

GO term: secretory vesicle
A cytoplasmic, membrane bound vesicle that is capable of fusing to the plasma membrane to release its contents into the extracellular space.
Identifier: GO:0099503
Parent terms: is a cytoplasmic vesicle
Child terms with annotated genes: secretory granule (62); exocytic vesicle (92)
